Organism: Homo sapiens
Source: miEAA, miRTarBase mature

microRNAs (26):
- hsa-miR-1226-5p
- hsa-miR-1277-5p
- hsa-miR-153-5p
- hsa-miR-190a-3p
- hsa-miR-223-3p
- hsa-miR-324-5p
- hsa-miR-329-3p
- hsa-miR-362-3p
- hsa-miR-3941
- hsa-miR-4423-3p
- hsa-miR-4536-3p
- hsa-miR-455-3p
- hsa-miR-4639-3p
- hsa-miR-4789-5p
- hsa-miR-5011-5p
- hsa-miR-526b-5p
- hsa-miR-603
- hsa-miR-6507-3p
- hsa-miR-6734-5p
- hsa-miR-6758-3p
- hsa-miR-6767-3p
- hsa-miR-6777-3p
- hsa-miR-6804-5p
- hsa-miR-6834-5p
- hsa-miR-8485
- hsa-miR-935

microRNA set: NSUN3
